Organism: Mus musculus
Source: miEAA, miRTarBase mature

microRNAs (20):
- mmu-miR-709
- mmu-miR-706
- mmu-miR-1934-5p
- mmu-miR-5108
- mmu-miR-298-5p
- mmu-miR-139-5p
- mmu-miR-495-3p
- mmu-miR-10b-5p
- mmu-miR-1195
- mmu-miR-1192
- mmu-miR-3105-5p
- mmu-miR-10a-5p
- mmu-miR-1199-5p
- mmu-miR-759
- mmu-miR-5135
- mmu-miR-339-5p
- mmu-miR-3089-5p
- mmu-miR-804
- mmu-miR-3082-5p
- mmu-miR-665-3p

microRNA set: Slc15a1
